Organism: Homo sapiens
Source: Harmonizome dataset COSMIC Cell Line Gene Mutation Profiles
Set type: cell line
Association: gene-cell line associations by mutation of gene in cell line
Measurement: gene mutation by data aggregation

Genes (478):
ABCA4, ABCB4, ABHD17B, ACTN2, ADAM20, ADAMTS20, ADAMTS8, ADARB1, ADGRG1, AGXT2, AHCY, AKAP8L, ALKBH8, ALS2CL, AMBN, AMOTL1, AMY2B, AMZ1, ANK3, ANKRD17, ANKRD24, ANO10, APBB3, APOBEC3F, ARHGAP33,
ARHGAP5, ARHGEF11, ARHGEF17, ARHGEF40, ARID2, ARVCF, ASPA, ATP8A2, ATXN2, ATXN3, AUTS2, BAHCC1, BAIAP3, BBS12, BCL11B, BCLAF1, BFAR, BLZF1, BMP1, BSN, BTBD10, BTNL3, CABP2, CAPS2, CARS2,
CCDC144A, CCDC144BP, CCDC15, CCDC39, CCDC40, CCNC, CD163L1, CDHR4, CELSR1, CELSR2, CEP164, CES5A, CFHR4, CIAO3, CIRBP, CLEC11A, CMKLR1, CNKSR1, CNOT1, COG1, COL1A1, COL1A2, COL20A1, COL4A1, COL6A2,
COL9A2, COL9A3, COPG2, COQ4, CORO2B, CPQ, CPXM1, CRACR2A, CREBBP, CRIP3, CRNKL1, CSMD1, CSMD3, CSRNP3, CUBN, CUX1, CUX2, CWC22, CYB5R4, CYP4A22, DACT1, DALRD3, DCAF4, DCST2, DCT,
DCTN5, DDX49, DELE1, DENND3, DLL4, DMXL1, DNAH1, DNAH8, DNAH9, DNAJC21, DOCK2, DOCK5, DPY19L4, DSG2, DST, DTHD1, DYNC2H1, ECE2, EDAR, EHD4, EIF2B1, ELMOD1, ELOF1, ELP4, EMC9,
ENG, EPB41L4A, EPHX2, EPS8, ESPNL, EXT1, F2, FAM110C, FAM180B, FAM53B, FANCG, FAT2, FBLIM1, FBXO38, FCER1G, FCGBP, FER1L5, FIBIN, FLAD1, FMN2, FRAS1, FREM2, FRG2C, FRY, FSTL3,
FUT3, G6PC2, GABBR2, GABRG3, GALNT10, GAREM2, GCLC, GGA2, GIPC2, GLG1, GLIS1, GPLD1, GPNMB, GPRASP2, GRAMD1B, GTPBP8, GUCA1C, GUCA2B, H1-2, HEPH, HERC2, HGD, HIVEP2, HIVEP3, HK1,
HLA-C, HOMEZ, HOXB3, HOXC9, HPR, HRNR, HSD3B1, HTRA4, IDH2, IFT57, IGSF3, IL2RB, INPP5D, INTS1, INTS6, IQGAP1, ITGA3, ITGB1BP1, ITK, JAK1, KASH5, KCTD15, KCTD20, KIAA1671, KIDINS220,
KIF13B, KIF1A, KIR2DL3, KIR3DL1, KLHL36, KMT2E, KRABD5, KRT34, KRT36, KRT8P11, KRTAP10-6, LARGE2, LARP1, LARP4, LARP4B, LGSN, LHX4, LILRA2, LIMK1, LIN7C, LMBR1L, LMF2, LONRF2, LOXL3, LPAR2,
LPAR3, LRIF1, LTBP2, MAGEA8, MAGEB5, MARCHF10, MBD3L2, MDGA2, MEI1, METTL25B, MKRN1, MPEG1, MRGPRD, MRS2, MSANTD4, MSLNL, MTMR3, MUC17, MUC4, MYBPC2, MYH14, MYO3B, MYO9A, MYOG, MYOM2,
NAALADL1, NAF1, NCKAP5, NCOR2, NCSTN, NDUFC2, NEB, NECTIN3, NES, NEU2, NEXMIF, NFATC1, NFYC, NHSL1, NME4, NMUR2, NOBOX, NOL8, NPAS2, NRP2, NRXN1, NSF, NTM, NUDT6, NUMB,
NUP155, NXPE2, NYNRIN, ODAD4, OGDHL, OR1D5, OR2AG1, OR2T2, OR4N5, OR51G2, OR5H1, OR5K2, OR8J1, ORC4, ORM2, OTOA, OVOL1, P2RY2, P3H4, PCDH11X, PDCL3, PDE4DIP, PDF, PDZD2, PGBD3,
PGK2, PHACTR3, PHETA1, PHF12, PHF14, PIK3CA, PILRA, PKD1, PLA2R1, PLAA, PLAGL1, PLD3, PLEK, PLPP3, PLXNA2, POLG2, POLH, POLR1A, POM121, POU5F1B, PPCS, PPFIA4, PPFIBP1, PPL, PPP1R15A,
PPP2R3C, PPP4R4, PRAG1, PRAMEF12, PRKCD, PRKDC, PRODH, PRR3, PRRG1, PSMB9, PSPC1, PTPRR, QRFPR, RABGAP1L, RAD51, RAD51C, RAI14, RANBP6, RBM34, RBMS1, RECQL, RELN, REPIN1, RFC5, RGL3,
RGPD4, RGS6, RHBDD1, RIMKLB, RNASEH2C, RNF148, RNF150, RPP14, RPS6KB2, RTL9, RTN4, RYR1, RYR3, SALL2, SAMD14, SASH1, SBNO2, SCAPER, SCN3A, SCN9A, SEMA5A, SERINC4, SERPINE2, SH3GL1, SIGLEC1,
SIRPB1, SKIC3, SKP2, SLC1A7, SLC27A3, SLC39A9, SLC43A2, SLC4A7, SLC6A11, SLC9A8, SLC9C2, SLCO3A1, SMAD9, SMARCC1, SND1, SNX29P1, SNX29P2, SNX8, SORBS2, SOX14, SP100, SPARCL1, SPC24, SPEF2, SPG7,
SPRED1, SSTR1, ST6GALNAC1, ST7L, STAC2, STAM2, SYCP2, SYNGAP1, SYNGR2, SYNM, SYT3, TAF1B, TAF2, TBR1, TFR2, TLE2, TMEM121B, TMEM132C, TMEM231, TMEM62, TMEM82, TMPRSS6, TNRC18, TOGARAM2, TOR1A,
TP53, TPO, TRAF3, TRAF4, TRIM36, TRIM47, TRIOBP, TRMU, TUB, TUBA3C, TUBB8, TUBGCP6, TUFM, TXNL1, UBE3C, UBE4B, UGGT1, UNC13A, UNC5A, UNC80, UQCRH, UQCRQ, USP19, VCAN, VPS13B,
VPS18, VSIG8, VWCE, WASH3P, WASHC5, WDFY4, WDR35, WDR90, WSB1, XRN1, YTHDF1, ZC3H13, ZC3H18, ZFHX4, ZFP36L2, ZFYVE26, ZMYM1, ZNF141, ZNF341, ZNF493, ZNF512B, ZNF586, ZNF611, ZNF672, ZNF780B,
ZNF831, ZNF846, ZP4

Set: YH-13
